MP:0006063 abnormal inferior vena cava morphology
Mus musculus, Enrichr library MGI Mammalian Phenotype 2017

Set type: genes associated with a phenotype

Genes (13):
Plxnd1 Drc1 Ap1b1 Dync2h1 Dnah5 Dnah11 Cfc1 Ift74 Lefty1 Lefty2 Foxh1 Zic3 Tbx3
